Organism: Homo sapiens
Source: ChEA3 tissue library, muscle
Content: genes co-expressed with the factor in samples of this tissue

Co-expressed genes (300):
RMP64, ZBTB6, MBD4, TSLIG2, DNAJA2, ALKBH8, RAD17, FBXL5, OTUD6B, TRAPPC13, NEDD1, SNX4, ZFP1, BIVM, POLR2M, MTM1, ALKBH3, ZNF45, MLH1, ZSCAN26, SPAST, EBAG9, ASF1A, MRPS22, FAM114A2,
SLC25A46, AIMP1, CCDC47, TIGD7, UFSP2, MYNN, UFL1, NUDT12, CCDC25, UMAD1, ZFP62, SIRAL1, ZMYND11, IMPACT, CBLL1, PLEKHF2, IBTK, ELP3, RNF20, BMI1, ZNF25, MTRR, MSL3, HELQ, MACO1,
MTIF3, PTER, HBS1L, OXR1, ACBD5, ATF1, URI1, RANBP9, ZNF501, ABRAXAS2, ASNSD1, MAPK6, TRMT1L, COPS2, CSDE1, AGGF1, PET117, RAB2A, GTF3C3, KRR1, TRAPPC11, PEX3, WBP4, ZCWPW2, ZFP2,
UPF2, TRMT61B, NADK2, CUL2, RWDD4, ATG5, BRAP, C5orf22, GTF2A1, CEP20, NKAPD1, ATMIN, USP30, MAT2B, RIOX2, RNF170, MSH3, RP11-835E18.4, BECN1, DNAJC21, ABCB7, EIF2B3, GNPDA2, DYM, OPTN,
CBR4, CEP63, ZNF30, RNF6, CAMLG, IDE, PEX12, FIP1L1, CAPZA2, TATDN3, GTF2E1, KIAA1143, ZFP91, GNPAT, KAT14, CCDC43, RPAP3, ZNF658, ZNF112, THAP12, MAP10, PDIK1L, KBTBD7, ZNF18, SCCPDH,
MMUT, ARL14EP, ZKSCAN8P1, CHURC1, OSGEPL1, PSME3IP1, MIOS, RMDN1, ZNF184, LACTB2, DPP8, CCNG1, NT5C3A, ABHD10, VEZF1, MED7, MRPS10, IFT54, COPS4, SUCLG2, NCOA4, KLHL27, MTNAP1, RWDD2B, TCAIM,
PHF7, NAA50, SKIC3, MIER3, CEP70, CHRAC1, ZNF658B, ARMC1, SCRN3, RRM2B, ZNF143, GPBP1, KBTBD4, SNHG28, CTCF, ETAA1, HDDC2, STYX, SMIM30, SLC30A9, MRPL39, BIVM-ERCC5, C11orf71, COA5, BBS4,
LMBRD1, ZBTB24, C2orf69, STRADB, RWDD3, EMC2, MRPS35, RAB10, ZNF502, VBP1, GUF1, ZNF879, TANK, NUBP1, RAP1A, COQ2, ZKSCAN4, UCHL5, PARD6A, VTI1B, FASTKD3, APPL1, ZNF252P, OGFOD1, IGIP,
CRBN, RNF141, E2F6, MRFAP1L1, MROH8, ATP6V1E2, BLOC1S5, DMRTA1, ZNF420, FBXO3, C18ORF21, ISCA1, RABEP1, MRPS15, LRRC23, PKMP3, MRPS27, HSF2, YME1L1, CRNKL1, ZNF823, TIMMDC1, IPO5, TRMT13, CUTC,
RABL3, THNSL1, GTPBP8, SETD3, BLTP3B, AP4E1, TSN, ATG16L1, MSANTD4, TBK1, RDX, PPP6C, ZNF304, DCTN4, CYYR1, NAA30, BRCC3, RRP36, FBXO45, DCUN1D1, ZSCAN21, PRKAB2, PTP4A2, MTMR14, NIPSNAP3B,
PLAA, PCMTD2, RCBTB2, ANKRD46, PPID, ODR4, SUCLA2, CLINT1, ERMARD, PRIMPOL, RCHY1, RTF2, MIS12, TPP2, RAB6A, ETFRF1, MTIF2, PPP2R3C, MRPL35, PPP1CB, SNRNP48, RNF13, THAP9, SMIM20, ATG4A,
KLHDC1, MED21, ZNF41, CCDC121, FSBP, TXNRD3, TTC32, EIF2A, CHMP2B, SENP2, USO1, GTF3C6, PRUNE1, LYRM2, MAP2K4, YBX3, NHEJ1, RDH14, LGALSL, GIN1, FAM220A, HCFC2, TRIM32, TDRKH, RP11-320L11.2

Transcription factor: ZBTB14 (zinc finger and BTB domain containing 14)
